microRNA set: positive regulation of TRAIL-activated apoptotic signaling pathway (GO:1903984)
Species: Rattus norvegicus
Database: miEAA, GO Annotations indirect mature

microRNAs (10):
- rno-miR-132-3p
- rno-miR-144-3p
- rno-miR-21-3p
- rno-miR-21-5p
- rno-miR-212-3p
- rno-miR-216a-5p
- rno-miR-222-3p
- rno-miR-26a-5p
- rno-miR-26b-5p
- rno-miR-351-5p
